# mol

Organism: Homo sapiens
Source: Harmonizome dataset GeneRIF Biological Term Annotations
Set type: biological term
Association: gene-biological term associations from literature-supported statements describing functions of genes
Measurement: association by literature curation

Genes (7):
RHD CSNK1G1 F10 CHST13 F2 RHCE HLTF
